Organism: Homo sapiens
Source: miEAA, NPInter mature

microRNAs (1):
hsa-miR-503-3p

microRNA set: KIAA0895L
